Pathway: cilazapril pharmacodynamics pathway
Species: Homo sapiens
Database: Rat Genome Database Pathway Ontology annotations
Description: The pathway of cilazapril-target interaction and of the biochemical or physiological responses to drug. The drug is an ACE inhibitor used for the treatment of hypertension and also for other cardiovascular and kidney diseases. Genetic variations can cause differences in the response of the organism to the drug.
Identifier: PW:0001730
Parent terms: is a ACE inhibitor pharmacodynamics pathway; is a cilazapril drug pathway
Evidence codes: EXP inferred from experiment

Genes annotated directly: EXP from SMPDB (4):
- ACE (angiotensin I converting enzyme)
- AGTR1 (angiotensin II receptor type 1)
- REN (renin)
- AGT (angiotensinogen)
